Disease: dystonia 9
Species: Mus musculus
Database: Alliance of Genome Resources disease annotations
Description: A dystonia that is characterized by paroxysmal choreoathetosis and progressive spastic paraplegia, with episodes often precipitated by alcohol, fatigue, or emotional stress, and that has material basis in autosomal dominant inheritance of heterozygous mutation in the solute carrier family 2 member 1 (SLC2A1) gene on chromosome 1p34.
Identifier: DOID:0090044
Synonyms: DYT9; episodic choreoathetosis/spasticity; kinesigenic choreoathetosis with episodic ataxia and spasticity; paroxysmal choreoathetosis with episodic ataxia; paroxysmal choreoathetosis with spasticity
Parent terms: is a autosomal dominant disease; is a glucose transporter type 1 deficiency syndrome; is a dystonia; is a Muscle Spasticity
Evidence codes: IEA electronic annotation

Associated genes (1):
- Slc2a1 (solute carrier family 2 (facilitated glucose transporter), member 1): implicated via orthology, IEA based on SLC2A1 (Hsa)
